endoplasmic reticulum exit site (GO:0070971)
Danio rerio, FishEnrichr library GO Cellular Component 2018

Set type: genes annotated to a Gene Ontology cellular component

Genes (10):
sec23a, sar1b, mia2, sec31a, sec13, sec16b, mia3, mppe1, sec31b, sar1ab
